Organism: Homo sapiens
Source: TransmiR v3, ChIP-seq

Level 1: binding at a predicted promoter (67):
- hsa-mir-10396a
- hsa-mir-10396b
- hsa-mir-103a-2
- hsa-mir-10401
- hsa-mir-12122
- hsa-mir-12130
- hsa-mir-12136
- hsa-mir-1233-1
- hsa-mir-1289-1
- hsa-mir-129-2
- hsa-mir-1302-10
- hsa-mir-1302-3
- hsa-mir-1302-9
- hsa-mir-144
- hsa-mir-153-1
- hsa-mir-1538
- hsa-mir-197
- hsa-mir-2467
- hsa-mir-26a-1
- hsa-mir-3064
- hsa-mir-3126
- hsa-mir-3128
- hsa-mir-3648-1
- hsa-mir-3648-2
- hsa-mir-3908
- hsa-mir-3913-1
- hsa-mir-3913-2
- hsa-mir-3921
- hsa-mir-4273
- hsa-mir-4440
- hsa-mir-4441
- hsa-mir-4477a
- hsa-mir-451a
- hsa-mir-4520-2
- hsa-mir-4633
- hsa-mir-4660
- hsa-mir-4678
- hsa-mir-4732
- hsa-mir-4741
- hsa-mir-4751
- hsa-mir-4757
- hsa-mir-4785
- hsa-mir-4793
- hsa-mir-5047
- hsa-mir-548f-3
- hsa-mir-558
- hsa-mir-564
- hsa-mir-5696
- hsa-mir-582
- hsa-mir-6073
- hsa-mir-626
- hsa-mir-663a
- hsa-mir-670
- hsa-mir-6724-1
- hsa-mir-6724-2
- hsa-mir-6724-3
- hsa-mir-6724-4
- hsa-mir-6728
- hsa-mir-6741
- hsa-mir-6752
- hsa-mir-6806
- hsa-mir-6807
- hsa-mir-6835
- hsa-mir-6859-2
- hsa-mir-7-3
- hsa-mir-8078
- hsa-mir-8089

Level 2: binding at a promoter supported by high-throughput data (75):
hsa-mir-6862-2 hsa-mir-3662 hsa-mir-3680-1 hsa-mir-6862-1 hsa-mir-6512 hsa-mir-4771-2 hsa-mir-6766 hsa-let-7i hsa-mir-6070 hsa-mir-6125 hsa-mir-4503 hsa-mir-562 hsa-mir-6866 hsa-mir-3146 hsa-mir-3192 hsa-mir-6859-3 hsa-mir-4438 hsa-mir-4727 hsa-mir-4485 hsa-mir-1539 hsa-mir-486-1 hsa-mir-1278 hsa-mir-340 hsa-mir-4782 hsa-mir-4470
hsa-mir-6759 hsa-mir-4774 hsa-mir-3942 hsa-mir-6723 hsa-mir-636 hsa-mir-4723 hsa-mir-4742 hsa-mir-4738 hsa-mir-2909 hsa-mir-4263 hsa-mir-7106 hsa-mir-1322 hsa-mir-1253 hsa-mir-4448 hsa-mir-30b hsa-mir-591 hsa-mir-4786 hsa-mir-578 hsa-mir-499a hsa-mir-4504 hsa-mir-877 hsa-mir-644a hsa-mir-30e hsa-mir-4642 hsa-mir-4461
hsa-mir-5000 hsa-mir-762 hsa-mir-4644 hsa-mir-30d hsa-mir-4730 hsa-mir-588 hsa-mir-1292 hsa-mir-6780a hsa-mir-5089 hsa-mir-3121 hsa-mir-6514 hsa-mir-3651 hsa-mir-2277 hsa-mir-5001 hsa-mir-3115 hsa-mir-4434 hsa-mir-6812 hsa-mir-1302-5 hsa-mir-4707 hsa-mir-3163 hsa-mir-30c-1 hsa-mir-632 hsa-mir-4804 hsa-mir-3614 hsa-mir-2110

Transcription factor: ZNF274 (zinc finger protein 274)
